Organism: Homo sapiens
Source: miEAA, NPInter mature

microRNAs (6):
- hsa-miR-149-3p
- hsa-miR-186-3p
- hsa-miR-542-3p
- hsa-miR-615-3p
- hsa-miR-769-3p
- hsa-miR-877-3p

microRNA set: WDR62
